GO term: methionine adenosyltransferase complex
Species: Bos taurus
Database: Gene Ontology annotations
Description: A multimeric enzyme complex composed of variable numbers of catalytic alpha subunits, and noncatalytic beta subunits. The beta subunits are believed to have a regulatory function. The enzyme complex catalyzes the synthesis of S-adenosylmethionine (AdoMet), which is the major methyl group donor, participating in the methylation of proteins, DNA, RNA, phospholipids, and other small molecules.
Identifier: GO:0048269
Synonyms: MAT complex
Parent terms: is a intracellular protein-containing complex; is a transferase complex
Aspect: cellular component
Evidence codes: IBA biological aspect of ancestor; IEA electronic annotation; ISS sequence or structural similarity

Genes annotated directly (3):
- A0A3Q1MMF6: part of, IBA
- MAT2A (methionine adenosyltransferase 2A): part of, IEA
- MAT2B (methionine adenosyltransferase 2B): part of, ISS; IBA
